# Suntan

Organism: Homo sapiens
Source: Harmonizome dataset DisGeNET Gene-Phenotype Associations
Set type: phenotype
Association: gene-phenotype associations curated from genetic association studies
Measurement: genetic association by data aggregation from genome-wide association and other genetic association studies

An induced skin pigment ( MELANIN) darkening after exposure to SUNLIGHT or ULTRAVIOLET RAYS. The degree of tanning depends on the intensity and duration of UV exposure, and genetic factors. (Experimental Factor Ontology, EFO_0004279)

Genes (48):
- VPS9D1 (VPS9 domain containing 1)
- MC1R (melanocortin 1 receptor)
- TRIM77 (tripartite motif containing 77)
- MMP24 (matrix metallopeptidase 24)
- DBNDD1 (dysbindin domain containing 1)
- OCA2 (OCA2 melanosomal transmembrane protein)
- CYP1B1 (cytochrome P450 family 1 subfamily B member 1)
- EXOC2 (exocyst complex component 2)
- C20orf203 (chromosome 20 open reading frame 203)
- AAR2 (AAR2 splicing factor)
- DLGAP4 (DLG associated protein 4)
- MTCL2 (microtubule crosslinking factor 2)
- ANKRD11 (ankyrin repeat domain 11)
- ZNF341 (zinc finger protein 341)
- MROH8 (maestro heat like repeat family member 8)
- HERC2 (HECT and RLD domain containing E3 ubiquitin protein ligase 2)
- RALY (RALY heterogeneous nuclear ribonucleoprotein)
- BNC2 (basonuclin zinc finger protein 2)
- SLA2 (Src like adaptor 2)
- SAMHD1 (SAM and HD domain containing deoxynucleoside triphosphate triphosphohydrolase 1)
- GRM5 (glutamate metabotropic receptor 5)
- PRDM7 (PR/SET domain 7)
- FANCA (FA complementation group A)
- DEF8 (differentially expressed in FDCP 8 homolog)
- BPIFA2 (BPI fold containing family A member 2)
- PIGU (phosphatidylinositol glycan anchor biosynthesis class U)
- TYR (tyrosinase)
- NCOA6 (nuclear receptor coactivator 6)
- MMP24OS (MMP24 opposite strand)
- NOL4L (nucleolar protein 4 like)
- CPNE7 (copine 7)
- KIAA1217 (KIAA1217)
- TRPS1 (transcriptional repressor GATA binding 1)
- SLC45A2 (solute carrier family 45 member 2)
- CHMP1A (charged multivesicular body protein 1A)
- DNMT3B (DNA methyltransferase 3 beta)
- NOX4 (NADPH oxidase 4)
- UQCC1 (ubiquinol-cytochrome c reductase complex assembly factor 1)
- SPIRE2 (spire type actin nucleation factor 2)
- IRF4 (interferon regulatory factor 4)
- PPARGC1B (PPARG coactivator 1 beta)
- RNF166 (ring finger protein 166)
- ATP11A (ATPase phospholipid transporting 11A)
- TPCN2 (two pore segment channel 2)
- CPNE1 (copine 1)
- KIAA0930 (KIAA0930)
- TM9SF4 (transmembrane 9 superfamily member 4)
- MYH7B (myosin heavy chain 7B)

Link: https://www.disgenet.org/browser/0/1/0/C0406208
